# intracellular membrane-bounded organelle

Organism: Gallus gallus
Source: Gene Ontology annotations
Aspect: cellular component
Further genes annotated only to more specific terms: 8186
Evidence codes: IDA direct assay; ISS sequence or structural similarity

Organized structure of distinctive morphology and function, bounded by a single or double lipid bilayer membrane and occurring within the cell. Includes the nucleus, mitochondria, plastids, vacuoles, and vesicles. Excludes the plasma membrane.

Genes annotated directly (6):
- OVOA (ovomucin subunit alpha): located in, IDA PMID:6749856
- OVAL (ovalbumin (SERPINB14)): located in, IDA PMID:6749856
- OVOB (ovomucin subunit beta): located in, IDA PMID:6749856
- CYP1A1 (cytochrome P450, family 1, subfamily A, polypeptide 1): located in, IDA (part of liver) PMID:20580800
- SPATA18 (spermatogenesis associated 18): located in, ISS
- CYP1A2 (cytochrome P450, family 1, subfamily A, polypeptide 2): located in, IDA PMID:23474502

Identifier: GO:0043231
Synonyms: intracellular membrane-enclosed organelle
Parent terms: is a membrane-bounded organelle; is a intracellular organelle
Child terms with annotated genes: nucleus (4918); mitochondrion (1187); vacuole (462); endoplasmic reticulum (1183); endoplasmic reticulum-Golgi intermediate compartment (56); Golgi apparatus (958); cis-Golgi network (36); platelet dense tubular network (2); microbody (99); intracellular vesicle (1263); migrasome (4); omegasome (3)
